Organism: Homo sapiens
Source: Enrichr library DepMap CRISPR GeneDependency CellLines 2023
Set type: genes whose CRISPR knockout reduces the fitness of a cancer cell line
Resource: https://depmap.org/

Genes (440):
APEX2, STXBP3, LIG1, UAP1, TRNAU1AP, COA5, SOX17, GNPNAT1, LCE3A, UQCRB, REV3L, DSCC1, UMPS, AHCYL1, SMURF2, ARID1A, CTNNA1, RAB10, DNAJB12, CTDNEP1, COQ2, APC, NASP, WAPL, TMEM11,
FUBP1, NAMPT, BNIP2, RILP, OR4K1, WDR73, ZRANB2, ZFR, LEMD2, WDR70, GART, MEAF6, SPATA31A7, GLMN, BRPF1, EGFR, IPPK, SPTSSA, HSD17B10, HNRNPA1L2, ADH5, KIF14, PRORP, UGCG, TRIM43,
E2F3, SSBP3, FAAP24, RPL21, STRIP1, VEZT, CXADR, C3orf38, HAPSTR1, PDCL3, MRPS6, WDR36, PHF23, MON2, H3C11, UBA5, TBL1XR1, PPP6R3, MALL, ZNF706, KATNB1, CASC3, FANCF, RFK, LENG1,
ECSIT, SLC25A28, NDUFA9, NOSIP, UQCC3, PDCL, CCDC51, HIKESHI, TXNRD1, STARD7, NSUN4, NDUFA13, KRT33A, RPL7L1, POT1, RGPD4, B3GNT5, SPRR1B, H3C4, DHX30, ICE2, ATIC, PMM2, FIG4, LENG8,
B4GALT3, CNOT9, VCL, UBE2S, OR10C1, ZSWIM8, VPS4A, DPM2, GGNBP2, NSRP1, KAT2A, EHMT2, XPR1, PYURF, LARS2, EIF1AY, LYSMD1, HEXIM1, POLE3, MED25, RBM10, KLF5, MIMS1, IMPDH2, NDUFB6,
AARS2, CNOT2, IST1, CD46, C1QBP, RPL6, KEAP1, WDR26, COASY, MRPS18B, BTAF1, RBM15, KLF16, USP1, RIT1, ARPC2, NDUFS2, TMEM230, SPAG5, INTS4, FANCD2, B3GNT2, SNRPD3, WWTR1, ANG,
ORC3, MRPL24, CD177, POLR1D, C9orf78, BRD7, CHTOP, PDS5B, FOSL2, TIPRL, CSK, NDUFB1, OR1E2, SLC25A38, PFAS, ERAL1, UNC50, RAB7A, ATXN7L3, FANCE, RRN3, DNAJC13, TUBB4B, KDM8, AZIN1,
MATR3, HNRNPF, ZNRD2, NPM1, TRIR, PRKRIP1, ARMC5, MRPL11, COX6B1, KCND3, CIRSR, MED7, NDUFB5, PAX8, ARF1, TNPO1, NUP58, ZBTB12, LGALS9B, HUS1, VPS4B, FOXM1, NDUFB4, EAF1, TFG,
PNISR, CHTF8, RELA, KMT2D, COX6C, JMJD6, GLRX5, SLC25A5, NOA1, ERBB3, UBE4B, HK2, ZNF143, GOLGA8N, COA7, LTB4R, UBR5, GMNN, HAPLN2, MRPS28, SLC25A51, MRPL3, ERBB2, ASPM, FANCL,
EEF1A1, C18ORF21, GLRX3, OR4C46, CLCC1, STX4, MRPL20, RAD51B, ITGAV, GPI, AQP10, DPM1, UFM1, FPGS, INS, NDUFAF4, NDUFA8, MRPS17, RBM18, RPL35A, COXFA4, DPM3, LRRC37A3, SVBP, CHD8,
CCNE1, MCMBP, HNRNPA1, YAP1, CIT, YWHAZ, XRCC2, LMNA, MRPS25, UQCRQ, MED19, EFNA3, TRMT10C, TEN1, TSPYL5, UBA6, HECTD1, FANCG, VAC14, CWC25, CTAGE9, ARHGAP29, GGT1, SLC39A10, KRTCAP2,
FANCC, NDUFAF6, MRPL47, RICTOR, SEPHS2, SETD2, NDUFA10, CHCHD5, MED24, RIPK3, RNF31, KRTAP21-1, COX5B, CCDC12, MRPL12, LCE2C, SUMO2, RPL15, ZC3H13, NDUFA5, KMT2B, UBC, NDUFA2, DCTN1, NDUFA6,
MRE11, RANBP9, MRPL16, KIF18B, UFC1, NDUFB8, CHTF18, TKT, SCAF1, NR2C2AP, OTUD5, MZT2A, ESCO2, WAC, TTC7A, EFR3A, MRPS7, PRPF39, NCOA4, MIOS, H2BC3, FANCA, KCNJ9, NDUFV1, HIGD2A,
ACTR5, CABIN1, MTRF1L, UGP2, PRUNE1, RPL36A, NSMCE1, PRCC, RIF1, ALG8, BAP1, MIB1, TEAD1, NFATC2IP, NDE1, NDUFS1, MRPS27, NDUFB11, MRPL9, CENPX, TOR2A, RPRD1B, RRAGC, TRUB2, MRPL58,
LUC7L2, DROSHA, RPS10, TRAPPC13, PTMS, BIRC6, MRPL23, BRAT1, KRT8, MTHFD1, PQBP1, TEFM, TNS2, NFU1, IDH3A, RSRC2, MED10, LCE1F, ARID2, DHX35, RNF25, MRPL14, VCPIP1, GZMH, MYBL2,
POLR3D, IKBKG, CRYGD, VPS54, RAB1A, LCE1B, PRRC2A, FANCM, GNAQ, PHF12, SMG1, NDUFAF3, PRDX2, MRPL54, PEAR1, KIDINS220, FANCI, MRPL18, PPME1, METTL1, FCGR1A, POLE4, AGAP9, USP18, SNRPA,
RRAGA, TGIF1, HMGN1, TAF6L, METTL17, EPC2, MRPS31, UBE2H, UXS1, QRSL1, ASS1, RPSA, NSMCE2, RPL23A, FAAP100, STN1, CD2BP2, CAND1, IGLON5, MRPS26, ACAD9, SLC2A1, PARD3, SLC4A7, EGR2,
CCDC43, NDUFA3, RPS2, COA3, RTN4IP1, LGALS9, AIFM1, WDR48, RPL13A, NRDC, TLN1, CTC1, UNC45A, MRPL50, PDSS1

Set: UWB1.289
